Gene set: CYFIP2
Species: Homo sapiens
Database: Harmonizome dataset Pathway Commons Protein-Protein Interactions
Description: cytoplasmic FMR1 interacting protein 2.  (NCBI Entrez Gene Database, 26999)
Link: http://www.ncbi.nlm.nih.gov/gene/26999
Set type: interacting protein
Association: protein-protein associations from low-throughput or high-throughput protein-protein interaction data
Measurement: association by data aggregation

Genes (829):
CUL4A, DHCR7, KLC4, SORBS1, BCR, LRRC47, CNP, ATG7, CD80, MARK4, NDUFB4, HNRNPH3, EIF4G3, ABL1, CLASP2, AMPD2, EIF3D, AGAP3, KITLG, VCP, FAR1, CAPN2, PPA2, WIPF2, MYO1E,
PPFIBP1, DDX6, CDK2, PSMC4, VPS33B, SF3B3, AGPAT5, DHX15, PDGFRA, EDC3, PIP5K1A, SHROOM3, GARS1, HSP90AB1, FDFT1, ATP2A2, PI4KB, ATP6V1H, PIK3C2G, LAT, VASP, TRAT1, DOCK11, KIF1B, NHERF2,
HSP90AA1, SENP3, ACTA1, NUP107, CCT5, KIF5C, RBBP4, ATP4A, TSC2, SCFD2, GALK1, IL2, YWHAZ, PIK3R2, YWHAH, DIAPH1, GNB5, PIP4K2A, RPS19, MAP2K1, DOCK7, PLEKHA5, LMO7, HSP90AB4P, NCSTN,
GFPT2, FARSA, ATP2A3, IGLC3, APBB1, LCP1, MYH9, SFXN3, KLB, GNG2, DDB1, IMMT, KIF23, WDR77, IKBKG, NUCLEOLIN, KIF5B, GNGT1, PIK3CB, ZMPSTE24, FKBP8, PLG, CD247, UBC, SMAP1,
GNAO1, GNG13, INPP5K, ARHGEF2, CCDC6, MCM2, AFG3L2, ACSL5, RPL11, ACTN3, SMARCB1, PPM1H, SIPA1L3, MYO1D, CNOT10, DMTN, SLC7A5, BIRC3, EXO1, H2BC3, EGFR, XRCC6, ELMO2, RPS7, CTPS2,
TBC1D22B, EXOC5, WWOX, GAB2, MYL1, PIK3CD, GNA12, GRK2, ARAF, DHCR24, TANC2, EGF, GARRE1, TECR, CKAP5, CD19, FGF2, PRMT5, RPL23A, XPO7, IDH1, ACTR3, KLC2, FGFR4, JAK1,
PIK3R6, SOS1, PTPN11, SURF4, CDC42, PACSIN3, FAF2, KIF1C, RASSF8, KTN1, FCGR3A, STAM, GNG8, PAICS, CARS1, HAT1, EFNA1, IGKC, PTGS2, SLC25A5, PRR4, XPO4, SF3A1, ERBB4, KL,
HDAC5, ERLIN1, INPPL1, HDAC7, PAK4, KIF2A, RPS14, DNAJA1, IKBKB, CSE1L, CRTC3, XRCC5, PRMT1, EFTUD2, FGFR3, TREM2, PABPC4, FMR1, ATP5F1B, TIMM50, PDGFB, IKBIP, RPS5, SDHA, PSMD2,
GNB1, NIBAN1, SMARCA4, GNAL, ABCD1, CAPZA1, EIF3L, PGM3, USP54, DENND4A, TUBG1, PIK3CG, TRIM28, APEH, RPS20, CAT, BAIAP2, CCT6A, SHKBP1, KLRD1, SLC25A4, KPNB1, ATAD3C, ATL3, CSTF3,
PDGFRB, LIMA1, QARS, PYCR1, EPB41L3, PUM1, FGF5, ACTR1B, FYN, AP2M1, KHSRP, ERLIN2, NAPSA, ATAD3A, AIFM1, MAP2K2, ABI3, GNG12, SQOR, BRK1, CSDE1, PSMD5, PSMD7, USP15, SLC1A5,
ATP2A1, SRPRA, RNH1, CTPS1, NCLN, GRB2, AP3B1, AP2B1, PRKACB, CUL4B, MYO18A, ITGB2, CNOT3, ATP1A2, EEF2, INPP5D, RAF1, RPL24, CCT2, RPS3A, SMAD4, TBC1D4, ABCE1, CEP43, RACK1,
COPA, ALDH18A1, PSMD13, FASN, TBC1D22A, BZW2, HSPD1, SERPINH1, LARS1, KCTD12, SLC3A2, PRKDC, EVL, LRRK2, PTCD3, BAD, TTC28, MAGED2, BLTP3B, GTF2I, ALAD, CARD9, TUBB8, HEATR3, PSMD1,
AXL, PARD6A, GNAI3, RAC1, RPS6KA3, DARS1, PLEKHA7, BAG6, NCK1, XPOT, SLC25A12, RICTOR, GFPT1, FGFR2, SAMD4B, RPS27, CDC42EP1, RPL3, TRIM24, HSPA9, LCP2, KSR1, PDGFA, PIK3C2B, EIF3F,
KIAA1671, LRRFIP1, MCM4, RPL14, LAT2, KIT, ATP5PO, CUX1, EEF1G, DYNC1I2, LDHA, PNMA1, HNRNPR, XPO1, EEF1D, FGF6, PLS3, ALDH8A1, FGF9, MARK2, IGHG3, RARS1, IGHG1, PLOD1, UQCRC2,
DNAJA2, KLC1, PTPN14, PHB1, OGDHL, CLASP1, CYFIP1, EIF3B, COQ8A, TOR1AIP1, LUZP1, LAS1L, SPTLC1, PDIA6, YME1L1, ACTN2, RPL12, GNAS, BABAM2, DOCK8, TNPO2, TP53BP2, POLD1, WASHC5, TBC1D5,
IPO9, PKM, FGF1, ATXN10, NF1, RPLP0, YWHAE, WASF1, CCT7, KIF5A, ATP1A3, LDHB, DDX5, WASL, R3HDM1, IGHG4, MARK3, NUP160, CEP170B, CAND1, MTHFD2, KRAS, CPT1A, FGF8, GNB3,
TUBB1, HSPB1, SYK, PRKACA, CD3G, DCAF7, RPS3, NCKAP1, OPLAH, ATAD1, RALGPS2, NUP133, HLA-E, HACD3, EIF4E2, NRDC, DPM3, PARP8, PSMC3, SEC63, FXR1, FGF22, CORO7, PIP5K1B, PTEN,
YWHAG, VAV1, ARHGEF7, ACTG1, FRS2, SACK1B, HNRNPD, ENAH, RPS6KA1, NRG1, PIK3CA, PPT1, SAMD4A, ACTN1, EIF3H, PCBP1, PLS1, ABLIM1, GNAT3, FXR2, NAT1, RTKN, ATP2B3, IL2RG, NHERF1,
MMS19, PLIN3, RPS8, PIK3AP1, UBA1, NRG4, PFKL, HK1, NRG2, TARS1, IGHG2, HRAS, RPL13, VPS35, FGF3, USP9X, MYO1F, CNOT11, TRIM32, UBA7, HDAC4, ZWILCH, GNG4, PSMD3, DENND4C,
CKAP4, IGKV4-1, CD28, HSP90AA4P, KIAA0930, PRKCD, TUFM, CANX, SHC1, LPCAT2, SART3, CNTRL, CDK17, NCKIPSD, PHGDH, AIMP1, EIF4A1, GRK3, KDR, VPS4A, DPYSL2, GAS7, PABPC1, NCKAP1L, EPHA2,
LBR, GAPVD1, VARS1, CYRIA, NONO, CAMK2G, COPB2, RBM39, IQGAP3, PFKFB2, RASAL2, RPS16, SH3BP1, RNPEP, SLC25A13, PTK2B, PARD3, RAPGEF6, KLRK1, SLC25A11, RAB11FIP2, CD86, RPL10A, IMPDH2, DDX3X,
ARPC4, PSMD14, PLAA, HNRNPM, IGLC6, PARD6B, GNG3, CBL, WIPF1, SFXN1, PCBP2, DCTN2, CCDC88A, VEGFA, CALML5, PPFIA1, ACTG2, LDHAL6A, RRM1, TP53, DIS3, CCT8, RPS23, CDK18, NRG3,
SLC25A6, MARK1, GIGYF1, GNGT2, MOGS, PCNA, TPD52L1, MYO1C, COPG2, SLFN5, WAS, RPL19, LARP1, SCCPDH, LMAN2, PYGB, NELFA, WDR5, FGF19, PRPF40A, IGHA1, ALDH2, MYBBP1A, RPS4Y1, DNM1,
SRGAP2, COPB1, PDHA1, GRAP2, COLGALT1, STAT3, ERBB3, MYO1B, NRAS, ARHGAP4, INPP5J, IPO8, ADK, STK3, COPE, PSMD12, GNG5, DENND1A, GMPS, PPP1CC, TRIP13, PIK3R1, SCYL1, NTPCR, EIF4A2,
CDC25C, CPSF6, HBEGF, FGF17, ABI1, PACSIN1, SAMHD1, FCGR1A, USP7, FGF18, IPO7, IRS2, ALDH1L2, GNG7, PSMD6, KCTD20, CEP170, PACSIN2, PPP1CA, SEC23B, ATP2B4, THOC1, TCERG1, GNG10, PPP1CB,
M6PR, PPP2R5D, IL2RA, PSMD11, CLGN, ARPC2, RPS2, SH3RF1, LRRC8C, NCAPG, IRS1, JAK3, GIGYF2, IPO5, MAST2, KARS1, AARS1, PIK3C2A, REEP4, FOXO3, B2M, RPS11, ESYT2, ILKAP, MAP3K2,
SH3RF3, RNF41, BTC, GRIP1, MSH5, SRC, ATP1A4, SERPINB8, HARS1, WASF2, GART, GNAI2, CCT3, UBE3C, ACLY, DNM1L, PNMA2, VDAC2, FGF10, OTULINL, SLC25A22, LANCL1, YWHAQ, FGF16, ACTR2,
PDCD6IP, ESYT1, SF3B2, IGLC2, HSP90AB2P, AP1B1, PKP2, GNB2, KLRC2, ARPC1B, PDHB, MAPK1, IARS1, HNRNPH1, HADHA, NEK9, FGF20, ATP5F1A, IRS4, HSP90B1, IGLC1, BRAF, MYL6, VIPAS39, DNAJC9,
HSP90AA2P, GNG11, PFKP, DNM3, TPP1, MARS1, PIP4K2B, ARPC5, FGFR1, GNA13, PARD6G, LPCAT1, IL2RB, PPP2CB, IDH2, SYNCRIP, PABPC3, ZMYM2, TUBB4A, DDOST, BUB3, PIP5K1C, MTMR12, SH3PXD2A, CYLD,
EIF4G1, ATP6V1A, PRKAG1, PRPF6, YWHAB, DHX16, ATP2B2, OGDH, LRPPRC, HADHB, ZCCHC8, CRTC2, AP1G2, MCM6, CYRIB, USP8, DHX9, TUBA1A, WNK1, TRAP1, DIAPH3, ERBB2, PIK3R5, RPL23, FGF23,
R3HDM2, PTPN13, LCK, RO60, TYROBP, CAMKK1, H2AC19, ARPC3, ERGIC3, NOMO1, SH2D2A, PPP2R1A, STXBP2, RPS6KA2, NAV1, MTA2, TNPO1, DLST, NADK, PSMC6, ATP2B1, NELFB, GAB1, DNM2, NDUFS1,
SSR4, IGKV1-5, SLC25A24, DNMBP, ACOT8, TMPO, MCM3, ACTN4, RPS15A, XRCC4, CAMK2D, DYNC1LI2, CLTC, TBC1D1, FCGR2A, SLC25A1, PPP2R2A, NSF, OLA1, MSH2, ESR1, TUBAL3, CDC37, MTREX, HGS,
MAPK3, PHLDB2, PIK3R3, STAU1, PSMC5, COPG1, HELLS, EREG, AHCY, SCAMP3, ATP1A1, SORBS2, RAB11FIP1, CHI3L1, PRKCI, PELP1, ZC3H12A, CDK16, FGF4, NOMO2, TUBB3, SUN2, FGFR1OP2, FGF7, ATP6V1B2,
ZFP36L2, GNB4, COX6C, CAP1
